# nervous system disease

Organism: Homo sapiens
Source: Harmonizome dataset DISEASES Curated Gene-Disease Association Evidence Scores
Set type: disease
Association: gene-disease associations by integrating evidence from manual literature curation
Measurement: association by literature curation

A disease of anatomical entity that is located_in the central nervous system or located_in the peripheral nervous system. (Human Disease Ontology, DOID_863)

Genes (741):
RP2, LARGE1, CLN6, ADSL, EMD, TBK1, USH2A, DIAPH1, INF2, HSPB3, EPG5, PEX7, CLN3, GABRD, MAP2K5, ATXN1, FSCN2, TOR1A, PPP2R2B, KCNA1, COL11A1, VAPB, CEACAM16, PARK7, DYNC1H1,
COCH, DYSF, NT5C2, PRICKLE1, TMIE, HTRA2, DMPK, POU3F4, MPV17, DHTKD1, POLR3B, HCCS, PNPT1, CDK5, MAK, SH3TC2, ITPR1, DNAJB6, SNX3, RAB3GAP2, COL6A1, TRIM2, HLA-DRB1, HMGB3, SDCCAG8,
RAB28, MFSD8, EIF2B2, GJB2, GPR179, VAX1, AGK, CNGA3, SGCE, OTX2, CTDP1, PLD3, ANO5, AGPS, GUCY2D, CAPN3, GJB1, MAF, SLC24A1, RIMS1, ATXN10, ABCB6, ACTB, ENTPD1, PDYN,
APOA1, GABRG2, SLITRK1, NOTCH3, CRB1, CACNA1A, UBQLN2, TTBK2, STXBP1, TTR, TPRN, ZEB2, FYCO1, ALDH1A3, RP1, TIMP3, SCN2A, CDHR1, EYA4, RAX2, CEP290, ZIC4, ITGA7, COL6A2, CNGA1,
CA4, DIABLO, FGF14, CFHR2, REEP1, CFHR5, C9, AIFM1, WDR36, CRYBA1, KIF1A, CDKL5, GALT, ATP1A3, RB1, ATL3, KLHL7, POMT2, DOK7, FOXC1, TMC1, SIX1, CRYBB1, PITX2, CTSD,
RGR, CNNM4, NAA10, DEPDC5, UBA1, SPTAN1, CHMP4B, MYO7A, MAPT, DPM2, PLCB1, COASY, CHRNA2, GALC, SLC25A19, LTBP2, NALCN, SGCD, STUB1, ZIC1, CRYGS, HNRNPA1, UCHL1, ATP1A2, CNTN2,
FTL, PTPRD, RXYLT1, SLC12A1, NEFH, VSX2, TPP1, CHRNA4, CYP27B1, PRKN, CLDN14, GJB3, SPTLC1, CLN5, TNF, THAP1, MTRFR, ARSA, DNM2, SETX, LOXHD1, FMR1, SNCA, PRKRA, PDZD7,
CFAP418, HIP1, CRYGD, MYOT, HMX1, RDH12, SIX6, CHAT, LAMA2, WDR45, SLC16A12, LCA5, PCYT1A, GJB6, COL4A6, MFRP, SLC9A6, TOPORS, PNPLA6, ADAM10, SOX2, MYOC, IGHMBP2, SGCA, RALGPS2,
HSPD1, PSEN1, CHRNB2, CRYAB, RETREG1, CHM, BICD2, SEPTIN9, CHRNE, AR, FLVCR1, PRPH2, CETP, ST3GAL3, ROGDI, GABRB3, NTF4, RTN2, RDX, VPS13A, TTN, SLC25A22, GNPAT, ATM, PTPRQ,
HMCN1, COLQ, EBP, ABHD5, SCARB2, IL7R, C19orf12, SPTLC2, PRPF3, PAX6, PHYH, TECPR2, TNC, REEP2, PITX3, ANO3, PRPH, CLRN1, COL2A1, WWOX, SNCAIP, PCDH19, SHH, ALDH7A1, KCNQ4,
C1QTNF5, UNC119, TFG, TRIOBP, AIMP1, WFS1, LMNB1, STRC, TSC1, SYNE1, PRKCG, CNTNAP2, SPTBN2, BFSP2, ATP7A, ZFYVE26, AFG3L2, VCP, CYP2U1, KARS1, SNRNP200, CACNA1H, GRM1, PIK3R5, WNK1,
TBC1D24, LIM2, PDE6A, ABHD12, SMN2, FOXE3, CRYBB2, MAPK10, KCNMA1, FKTN, KCNQ2, QARS, LRAT, NYX, MYH14, FGGY, PRPF6, POMGNT1, SMPD1, ARL6, CFHR4, CRYBB3, HTRA1, NEFL, SYT14,
MERTK, TSPEAR, SPR, ASAH1, MPZ, RRM2B, TTLL5, NHS, SCN1B, GRXCR2, MAP2, ABCA4, CRYBA4, TCAP, CSTB, EPM2A, RAPSN, STRA6, POLR3A, ELMOD3, DNAJC5, LRRK2, CYP7B1, ERCC2, COQ2,
HINT1, ALS2, KCNT1, PIGA, SLC5A7, TMEM43, PRICKLE2, TCF4, CHN1, L1CAM, ILDR1, SGCB, KCNQ3, YARS1, TOX3, FAM161A, MEF2C, PIGT, SACS, EIF2B1, GRK1, CHRND, SLC2A1, CRYBA2, PITPNM3,
OTOGL, DNMT1, GSK3A, SMN1, VPS37A, BCOR, PLEKHG5, SBF1, PNPO, CIB2, RAX, SEMA4A, IER3IP1, DOCK7, CFH, LOXL1, PIGN, CX3CR1, MED25, CCT5, ELOVL4, MYO1A, CACNA1F, SLC35A2, LRIT3,
ATP2B2, TECTA, ATP6AP2, POMGNT2, PSAP, SLC1A3, DCAF8, SLC26A4, KCNV2, TXNDC12, VCAN, OPTN, ZNF513, GRHL2, BCAP31, PNKD, SLC6A3, SYN1, BEST1, RPE65, ALMS1, NHLRC1, GSK3B, MUSK, MSRB3,
GFER, KCND3, SLC4A4, POLG, PFN1, ATXN7, ITM2B, SPG7, GRM6, HEXA, SMOC1, DAG1, OTOF, CHD2, AP5Z1, EGR2, LRP5, VPS35, SKOR1, TRPV4, TRIM32, ROM1, EIF4G1, AMPD2, RUBCN,
BEAN1, SCN9A, ASPM, ERLIN2, FKRP, CRYGC, BRAT1, KCNJ10, FOLR1, CNGB1, ESRRB, PPP5C, PSEN2, PRRT2, SIRT2, ATXN3, NAGA, GDF3, KCNJ13, SLC35A3, ARHGEF9, TRPM1, OTOA, H2AC11, ZNF592,
GRXCR1, DRD2, SLC17A8, RPGRIP1, ANO10, BFSP1, AP1S1, ATN1, HYCC1, DGUOK, GUCA1B, SIGMAR1, PROM1, TARDBP, PDK3, DPM3, SYNJ1, SPART, FIG4, EYS, GJA3, APP, MYH9, B3GNT1, NECAP1,
RD3, MARVELD2, LHFPL5, SERPINI1, PABPN1, LIPC, C3, P2RX2, NEK2, CHRNB1, CACNA1D, DAGLA, GJA8, MTPAP, ATP2A2, GDF6, RAB7A, BMP4, PDE6G, SPATA7, PRCD, CFB, IL2RA, ASPA, GDAP1,
HTT, ATF1, SORL1, IMPDH1, DST, TWNK, CFI, RARB, NIPA1, MARS2, ANG, SPAST, PHF6, GSDME, COL11A2, AARS1, SGCG, FBLN5, NGF, PRX, CLP1, GNB4, ZFYVE27, ERBB4, MTMR2,
CNGB3, DPM1, SCN4A, HSPB1, GFPT1, PRPF31, VIM, ST3GAL5, TNFRSF1A, CABP4, TRAPPC11, GRN, CST3, USH1C, PJVK, SCN1A, ERCC1, GABRA1, F13B, ATP13A2, HK1, MYO15A, POMK, SNIP1, DNAJC6,
BTBD9, CTSF, TMEM106B, ESPN, TH, PRPF8, AIPL1, ACO2, PMP22, VAMP1, GAN, SPG11, MFN2, GLB1, CAV3, DIAPH3, EIF2B4, GBA2, ACTG1, MIP, FA2H, NMNAT1, EML1, SUMF1, CRYAA,
DPAGT1, VPS53, NTRK1, B4GALNT1, PANK2, TLR4, SLC19A3, FBXO38, SERPINB6, KIF1C, NOP56, LGI1, PLA2G6, DPP6, TMPRSS3, TDP1, SYNE4, PLEC, CABP2, POU4F3, TDRD7, MVK, CHCHD10, HGF, DDHD2,
DCTN1, GJC2, TULP1, ATP2A1, PINK1, GALK1, POMT1, RECQL4, TGM6, C2, TREX1, EIF2B5, GM2A, WDR19, PCDH15, ERCC6, FUS, SAG, CYP27A1, SCN8A, MYO6, CRPPA, SOD1, LITAF, EIF2B3,
SCN11A, SBF2, GJA1, GPR143, GNAL, SRD5A3, FZD4, GCH1, IDH3B, ABCB7, EEF2, DHDDS, HSPB8, LMNA, OTOG, CACNB4, GFAP, EFHC1, GOSR2, GNAT1, OPA3, SRPX2, B3GALNT2, RP9, PDE6B,
ATXN2, CHRNA1, GRIN2A, ARX, MEIS1, ATL1, FBXO7, AGRN, ASB10, LRSAM1, SLC7A14, CLCN1, DES, NDP, CIZ1, GARS1, NRL, CERKL, MATR3, CASR, SYNE2, ATP2B3, ARSB, PRPS1, ARL6IP1,
NR2E3, EPHA2, COQ8A, TRPM7, DCX, PCARE, DDHD1, PPT1, RPGR, CPA6, APOE, APLP1, PLP1, HEXB, HSF4, CYP1B1, ATIC, GIGYF2, KCNC3, RHO, WHRN, TTC8, PRNP, C9orf72, ADGRV1,
RLBP1, GNAO1, SPG21, DRD5, STRCP1, IMPG2, COL6A3, TAF1, COL11A2P1, HARS1, SLC26A5, KIF5A, APTX, CRX, WASHC5, ELP1, CHMP2B, RBP3, SLC33A1, ADCY1, GBA1, SMPX, CLN8, FGD4, CCDC50,
GMPPB, OCRL, FXN, ABCD1, CLCN2, CDH23, USH1G, NDRG1, BSCL2, MYO3A, CRYGB, ADAM9, DNAJB2, TBP, SZT2, KIF1B
